Organism: Macaca mulatta
Source: Gene Ontology annotations
Aspect: molecular function
Evidence codes: IEA electronic annotation

Genes annotated directly (3):
- CA3 (carbonic anhydrase 3): enables, IEA
- NDRG1 (N-myc downstream regulated 1): enables, IEA
- ADI1 (acireductone dioxygenase 1): enables, IEA

GO term: nickel cation binding
Binding to a nickel (Ni) cation.
Identifier: GO:0016151
Synonyms: Ni binding; nickel binding
Parent terms: is a transition metal ion binding
